GO term: rRNA (uridine-N3-)-methyltransferase activity
Species: Drosophila melanogaster
Database: Gene Ontology annotations
Description: Catalysis of the reaction: S-adenosyl-L-methionine + rRNA = S-adenosyl-L-homocysteine + rRNA containing N3-methyluridine.
Identifier: GO:0070042
Parent terms: is a N-methyltransferase activity; is a rRNA (uridine) methyltransferase activity
Aspect: molecular function
Evidence codes: IDA direct assay

Genes annotated directly (1):
- CG12128 (uncharacterized protein): enables, IDA (has input 28SrRNA:CR45844; occurs in nucleolus; part of rRNA base methylation) PMID:39671501
